# Lymphocyte cells, Heart

Organism: Mus musculus
Source: singleCellBase
Tissue: Heart

Markers, PMID 29346760 (4):
Ms4a1, Ncr1, Klrb1c, Cd3e

Markers, PMID 29545365 (4):
- Nkg7 (natural killer cell group 7 sequence)
- Cd8b1 (CD8 subunit beta 1)
- Cd3d (CD3 antigen, delta polypeptide)
- Cd79a (CD79A antigen (immunoglobulin-associated alpha))

Markers, PMID 30943771 (3):
- Il1rl121
- Gata3 (GATA binding protein 3)
- Ptprc (protein tyrosine phosphatase receptor type C)

Markers, PMID 32431172 (2):
Gata3, Il5

Markers, PMID 32521264 (1):
- Ctla2a (cytotoxic T lymphocyte-associated protein 2 alpha)

Subtypes: Lymphocytes; Innate lymphoid cells (ILCs); Lymphoid
Papers: Single-Cell Transcriptional Profiling Reveals Cellular Diversity and Intercommunication in the Mouse Heart | Single-Cell RNA-Seq Reveals the Transcriptional Landscape and Heterogeneity of Aortic Macrophages in Murine Atherosclerosis | Adventitial Cell Atlas of wt (Wild Type) and ApoE (Apolipoprotein E)-Deficient Mouse Defined by Single-Cell RNA Sequencing | Single-Cell RNA Sequencing to Dissect the Immunological Network of Autoimmune Myocarditis | PRMT1-p53 Pathway Controls Epicardial EMT and Invasion
